GO term: fructose transmembrane transporter activity
Species: Drosophila melanogaster
Database: Gene Ontology annotations
Description: Enables the transfer of fructose from one side of a membrane to the other. Fructose exists in a open chain form or as a ring compound. D-fructose is the sweetest of the sugars and is found free in a large number of fruits and honey.
Identifier: GO:0005353
Synonyms: fructose permease activity; fructose porter activity
Parent terms: is a hexose transmembrane transporter activity
Aspect: molecular function
Evidence codes: ISS sequence or structural similarity

Genes annotated directly (1):
- nebu (nebulosa): enables, ISS
